Disease: advanced sleep phase syndrome 1
Species: Xenopus laevis
Database: Alliance of Genome Resources disease annotations
Description: An advanced sleep phase syndrome that has material basis in heterozygous mutation in the PER2 gene on chromosome 2q37.
Identifier: DOID:0110011
Synonyms: familial advanced sleep phase syndrome 1; FASPS1; PER2-RELATED CONDITION
Parent terms: is a advanced sleep phase syndrome
Evidence codes: IEA electronic annotation

Associated genes (1):
- per2.L (period circadian regulator 2 L homeolog): implicated via orthology, IEA based on PER2 (Hsa)
